Alzheimer disease 4
Homo sapiens, GenCC gene-disease validity submissions

Identifier: MONDO:0011743

Genes (1):
- PSEN2 (presenilin 2): strong (autosomal dominant, Genomics England PanelApp); strong (autosomal dominant, Labcorp Genetics (formerly Invitae)) PMID:18834536 PMID:20375137
